PID_EPHRINB_REV_PATHWAY
Rattus norvegicus, MSigDB C2, Enrichment Map gene sets

Note: members projected from human orthologs

Genes (27):
Blk, Cxcr4, Dnm1, Efnb1, Efnb2, Ephb1, Ephb2, Fga, Fgb, Fgg, Fgr, Fyn, Hck, Itga2b, Lck, Lyn, Map2k4, Map3k7, Mapk8, Nck2, Pik3r1, Ptpn13, Rac1, Rgs3, Src,
Tiam1, Yes1
